Gene set: KNS42 CENTRAL NERVOUS SYSTEM
Species: Homo sapiens
Database: Enrichr library Cancer Cell Line Encyclopedia
Set type: genes highly expressed in a cancer cell line relative to other lines
Resource: https://portals.broadinstitute.org/ccle/home

Genes (193):
TSHZ2 ITIH5 DLX6 HYDIN CTNNA2 ZNF385B LRP1B LOC100506496 PTPN9 NTRK2 ANKRD45 PPFIA2 STON1 TOGARAM2 MAN1C1 FAM124A TLR4 ST8SIA5 SLC5A3 LOC100507218 BAALC MTTP NACC2 DOK5 C6orf118
JAM3 RPRM ADGRV1 HOATZ LIN7A ELMOD1 GSX2 NR2E1 PDGFRA CCL2 KIRREL3 PPP1CB PTCHD1 NPY2R LOC100192378 SOCS3 MAGI2 PRDX6 RGMA SEZ6 SFRP2 FNDC4 CHL1 FGFBP2 ACHE
INTS4P1 SLC25A18 SRGAP3 LOC100506725 MTSS2 CDO1 GLIS3-AS1 SEMA5B MAPRE3 INAFM1 AQP4 COL11A1 RFX4 SPARCL1 PLEKHG1 DCLK2 EN1 NPY1R ADAMTS15 TPRG1 ROM1 A2M POU3F3 SFRP4 GALNT17
GDPD2 CFAP206 TMEFF2 ACSS3 PIPOX ESRG PTCH1 SLC35F1 FNDC1 GRIA1 ARX EPCIP SLC47A2 LOC100506421 NXT2 LOC153469 AMBN TCTN2 FABP7 MIR497HG ZNF436 GFAP GAP43 SP8 DIRC3
CD101 LRRN1 SORBS1 DMRT3 PIH1D2 LOC100507034 RAB36 DSC1 FAM228A NKAIN3 TRIM36 LINC01551 GPM6A KCNJ6 ARHGAP44 MAOB CNPY1 RCAN2 CPNE4 LINC00488 POU3F2 CRB2 CCDC181 CHN2 BCL9
CLIC5 PZP NIM1K UQCR10 RTCB CACNG4 TSPAN11 ZNF90 WDR49 PRSS35 MIR9-2HG CDH6 CNIH3 LOC100506075 LOC255130 FSIP1 RARB CNR1 SOX21 TERB1 STK36 SOX2 CDK20 EN2 RNF175
DNALI1 MAPK8IP1 ZIC1 MMRN1 CYP2C8 PLD5 RFTN2 CYP39A1 TCERG1L PCDH20 COLEC12 LOC730098 SEC14L2 RASD1 DIRAS3 SPDYA ZBBX RMST MSTN SALL1 JAM2 RND2 SYNDIG1 AQP4-AS1 IGSF9B
CAPN5 ERICH3 LHCGR SOBP NPAS3 KIAA1614 DUSP18 XPR1 CACNA2D3 CPA6 SCN1A CCNB3 FAM181A PI15 NPY5R HECW1 GPM6B DIRAS2
